Organism: Rattus norvegicus
Source: Rat Genome Database disease ontology annotations
Evidence codes: ISO sequence orthology

Genes annotated directly (1):
- Bhlha9 (basic helix-loop-helix family, member a9): ISO from CTD; ISO from OMIM; ISO from ClinVar PMID:25741868

Disease: Mesoaxial Synostotic Syndactyly with Phalangeal Reduction
Identifier: DOID:9005938
Synonyms: MSSD; Syndactyly, Malik-Percin Type; SYNDACTYLY TYPE 9; syndactyly, type 9; syndactyly, type IX
Parent terms: is a syndactyly
